Organism: Homo sapiens
Source: TISSUES (Jensen lab), knowledge channel; confidence from 1 to 5
Aspect: BrendaTissueOBO

Genes annotated directly (2):
- CACNA1C (calcium voltage-gated channel subunit alpha1 C): confidence 4, UniProtKB-RC
- SMTN (smoothelin): confidence 4, UniProtKB-RC

Term: intestinal muscle
Identifier: BTO:0000643
Parent terms: is a smooth muscle; part of intestine
Child terms with annotated genes: colon muscle (1)
